Organism: Homo sapiens
Source: Alliance of Genome Resources disease annotations
Evidence codes: IAGP association of genotype and phenotype; IEA electronic annotation

Associated genes (1):
- GNAO1 (G protein subunit alpha o1): implicated via orthology, IEA based on Gnao1 (Mmu), Gαo (Dme), goa-1 (Cel) | implicated, IAGP

Disease: developmental and epileptic encephalopathy 17
A developmental and epileptic encephalopathy characterized by onset in the first weeks or months of life of intractable seizures and very poor psychomotor development that has material basis in heterozygous mutation in the GNAO1 gene on chromosome 16q13.
Identifier: DOID:0080450
Synonyms: DEE17; early infantile epileptic encephalopathy 17; EIEE17
Parent terms: is a early infantile epileptic encephalopathy; is a autosomal dominant disease; is a developmental and epileptic encephalopathy
